resistance to chemicals: decreased (hydroxyurea) (part 3 of 3)
Saccharomyces cerevisiae S288C, Saccharomyces Genome Database phenotype annotations

Parent terms: is a resistance to chemicals: decreased

Genes whose perturbation gives this phenotype, continued:
- RUD3: null, systematic mutation set PMID:21179023
- RVS161: null, systematic mutation set, moderate sensitivity PMID:14661025; null, homozygous diploid, systematic mutation set, strong growth defect PMID:16729036; null, homozygous diploid, competitive growth PMID:16738548; 1 more
- RVS167: null, systematic mutation set, moderate sensitivity PMID:14661025; null, systematic mutation set PMID:15239834; null, homozygous diploid, systematic mutation set, strong growth defect PMID:16729036
- SAC1: null, systematic mutation set PMID:15239834; null, homozygous diploid, systematic mutation set, moderate growth defect PMID:16729036; null, homozygous diploid, competitive growth PMID:16738548
- SAC3: null, systematic mutation set, weak sensitivity PMID:14661025
- SAE2: null, systematic mutation set, weak sensitivity PMID:14661025; null, systematic mutation set PMID:15239834; null, homozygous diploid, competitive growth PMID:16738548
- SAM37: null, systematic mutation set PMID:15239834; null, homozygous diploid, systematic mutation set, moderate growth defect PMID:16729036; null, systematic mutation set PMID:21179023
- SAS3: reduction of function, classical genetics, sensitive to HU relative to wt PMID:38914563
- SCC2: conditional, classical genetics, semi-permissive temperature (30°C), growth is almost completely abolished on plates supplemented with hydroxyurea, a replication fork st PMID:34897432
- SCD5: overexpression, systematic mutation set, exacerbates toxicity PMID:27693355
- SCJ1: null, homozygous diploid, competitive growth PMID:16738548; null, systematic mutation set PMID:21179023; null, classical genetics PMID:30452489
- SCL1: conditional, classical genetics, semi-permissive temperature (34°C) PMID:20174551
- SCP160: null, systematic mutation set PMID:15239834; null, homozygous diploid, systematic mutation set, moderate growth defect PMID:16729036
- SCS7: null, systematic mutation set, weak sensitivity PMID:14661025; null, systematic mutation set PMID:15239834
- SDC1: null, systematic mutation set PMID:21179023
- SEA4: null, heterozygous diploid PMID:18245329
- SEC21: reduction of function, systematic mutation set PMID:23390603
- SEC22: null, systematic mutation set PMID:15239834; null, homozygous diploid, systematic mutation set, moderate growth defect PMID:16729036; null, systematic mutation set PMID:21179023
- SEC26: reduction of function, systematic mutation set PMID:23390603
- SEC66: null, systematic mutation set, strong sensitivity PMID:14661025; null, systematic mutation set PMID:15239834; null, homozygous diploid, systematic mutation set, strong growth defect PMID:16729036; 1 more
- SEC72: null, homozygous diploid, systematic mutation set, moderate growth defect PMID:16729036; null, homozygous diploid, competitive growth PMID:16738548
- SEM1: null, systematic mutation set PMID:21179023
- SEN1: reduction of function, systematic mutation set PMID:23390603
- SET1: null, classical genetics PMID:36416860
- SET3: overexpression, classical genetics PMID:18617996
- SFB3: overexpression, systematic mutation set, exacerbates toxicity PMID:27693355
- SFP1: null, systematic mutation set, moderate sensitivity PMID:14661025; null, classical genetics PMID:16467477
- SGF11: null, systematic mutation set PMID:21179023
- SGF73: null, classical genetics PMID:18069899; overexpression, classical genetics PMID:18617996; null, systematic mutation set PMID:21179023
- SGO1: null, systematic mutation set, weak sensitivity PMID:14661025; null, homozygous diploid, very sensitivity to hydroxyurea relative to wt PMID:17024086
- SGS1: null, systematic mutation set, moderate sensitivity PMID:14661025; null, systematic mutation set PMID:15239834; null, homozygous diploid, systematic mutation set, moderate growth defect PMID:16729036; 5 more
- SGT2: overexpression, classical genetics PMID:18617996
- SHE4: null, systematic mutation set PMID:15239834; null, homozygous diploid, systematic mutation set, moderate growth defect PMID:16729036; null, systematic mutation set PMID:21179023
- SHE9: overexpression, systematic mutation set, exacerbates toxicity PMID:27693355
- SHP1: null, systematic mutation set, moderate sensitivity PMID:14661025; null, homozygous diploid, systematic mutation set, moderate growth defect PMID:16729036
- SHS1: null, classical genetics, growth in hydroxyurea at 30 °C is not compromised; elevated temperature is required for drug sensiti PMID:17130285
- SIC1: reduction of function, systematic mutation set PMID:34663920
- SIN4: null, systematic mutation set PMID:15239834; null, homozygous diploid, systematic mutation set, moderate growth defect PMID:16729036
- SIR2: null, systematic mutation set PMID:21179023; null, classical genetics PMID:26218133
- SIS1: reduction of function, systematic mutation set PMID:23390603
- SIS2: null, systematic mutation set PMID:21179023
- SIW14: null, systematic mutation set PMID:21179023
- SKG6: overexpression, systematic mutation set, exacerbates toxicity PMID:27693355
- SKI2: null, systematic mutation set PMID:21179023
- SKN7: null, systematic mutation set PMID:21179023; overexpression, systematic mutation set, exacerbates toxicity PMID:27693355
- SKP2: overexpression, systematic mutation set, exacerbates toxicity PMID:27693355
- SKY1: overexpression, systematic mutation set, exacerbates toxicity PMID:27693355
- SLA1: null, systematic mutation set PMID:15239834
- SLD2: conditional, classical genetics, elevated temperature (37°C) PMID:9742127
- SLD3: reduction of function, classical genetics PMID:17167415; conditional, classical genetics PMID:21487389
- SLD7: null, classical genetics PMID:21487389
- SLG1: overexpression, systematic mutation set, exacerbates toxicity PMID:27693355
- SLH1: null, homozygous diploid, competitive growth PMID:16738548
- SLI15: null, classical genetics, sensitivity to hydroxurea (HU) is increased relative to wt PMID:32205408
- SLM1: overexpression, systematic mutation set, exacerbates toxicity PMID:27693355
- SLX4 (Slx4p): null, systematic mutation set PMID:21179023
- SLX5: null, systematic mutation set PMID:15239834; null, systematic mutation set PMID:17848550; null, classical genetics PMID:18032921; 1 more
- SLX8: null, systematic mutation set, weak sensitivity PMID:14661025; null, systematic mutation set PMID:15239834; null, homozygous diploid, systematic mutation set, moderate growth defect PMID:16729036; 3 more
- SMC3: conditional, classical genetics, semi-permissive temperature (30°C), growth is almost completely abolished on plates supplemented with hydroxyurea, a replication fork st PMID:34897432
- SMC5 (DNA repair ATPase SMC5): conditional, classical genetics, semi-permissive temperature (30°C) PMID:15793567; conditional, classical genetics PMID:16452135; conditional, classical genetics, permissive temperature (30°C), decreased growth in the presence of DNA-damaging agent HU PMID:25135640; 1 more
- SMC6: conditional, classical genetics, semi-permissive temperature (30°C) PMID:15010319; conditional, classical genetics, semi-permissive temperature (30°C) PMID:15793567
- SMF2: overexpression, systematic mutation set, exacerbates toxicity PMID:27693355
- SMI1: null, systematic mutation set PMID:21179023
- SML1: overexpression, classical genetics PMID:9774971; null, systematic mutation set, weak sensitivity PMID:14661025; null, classical genetics, moderate carbon stress (0.2% dextrose) PMID:21369983; 1 more
- SMP1: overexpression, systematic mutation set, exacerbates toxicity PMID:27693355
- SND3: null, systematic mutation set, weak sensitivity PMID:14661025
- SNF1 (AMP-activated serine/threonine-protein kinase catalytic subunit SNF1): null, homozygous diploid, systematic mutation set, strong growth defect PMID:16729036; null, systematic mutation set PMID:21179023
- SNF2: null, systematic mutation set, moderate sensitivity PMID:14661025; null, classical genetics PMID:16024655; null, homozygous diploid, systematic mutation set, moderate growth defect PMID:16729036; 2 more
- SNF5: null, systematic mutation set, moderate sensitivity PMID:14661025; null, classical genetics PMID:16024655; null, classical genetics PMID:20190278; 1 more
- SNF6: null, classical genetics PMID:20190278
- SNF7: null, homozygous diploid, systematic mutation set, moderate growth defect PMID:16729036; null, homozygous diploid, competitive growth PMID:16738548
- SNF8: null, systematic mutation set PMID:15239834
- SNM1: reduction of function, systematic mutation set PMID:23390603
- SNR63: null, classical genetics, measured during exponential growth PMID:18256246
- SOD1: null, systematic mutation set, strong sensitivity PMID:14661025; null, classical genetics PMID:17158920
- SOH1 (mediator complex subunit SOH1): null, systematic mutation set, weak sensitivity PMID:14661025; null, systematic mutation set PMID:15239834; null, classical genetics PMID:18069899
- SPB1: reduction of function, systematic mutation set PMID:23390603
- SPC24: reduction of function, classical genetics, spc24-9 mutants are sensitive to HU due to inappropriate spindle expansion PMID:17507656
- SPC72: null, systematic mutation set PMID:15239834; overexpression, systematic mutation set, exacerbates toxicity PMID:27693355
- SPO23: overexpression, systematic mutation set, exacerbates toxicity PMID:27693355
- SPO77: overexpression, systematic mutation set, exacerbates toxicity PMID:27693355
- SPT10: null, systematic mutation set, weak sensitivity PMID:14661025
- SPT20 (Spt20p): null, systematic mutation set, weak sensitivity PMID:14661025; null, homozygous diploid, systematic mutation set, strong growth defect PMID:16729036; null, classical genetics PMID:20190278
- SPT23: overexpression, systematic mutation set, exacerbates toxicity PMID:27693355
- SPT3: null, homozygous diploid, competitive growth PMID:16738548
- SPT4: null, classical genetics PMID:16997324
- SPT6: overexpression, systematic mutation set, exacerbates toxicity PMID:27693355; reduction of function, classical genetics, hypersensitive; partial growth PMID:36924499
- SPT7: null, systematic mutation set PMID:15239834; null, classical genetics PMID:20190278; null, classical genetics, hypersensitive PMID:34056863
- SPT8: null, systematic mutation set PMID:21179023
- SQS1: null, systematic mutation set PMID:21179023; overexpression, systematic mutation set, exacerbates toxicity PMID:27693355; reduction of function, systematic mutation set PMID:34663920
- SRB2: null, systematic mutation set, moderate sensitivity PMID:14661025; null, systematic mutation set PMID:15239834; null, homozygous diploid, systematic mutation set, moderate growth defect PMID:16729036; 1 more
- SRB5: null, classical genetics PMID:12395202; null, systematic mutation set PMID:15239834; null, classical genetics PMID:17158920
- SRN2: null, systematic mutation set PMID:21179023
- SRO7: null, systematic mutation set PMID:21179023
- SRO9: null, systematic mutation set PMID:21179023; null, homozygous diploid, systematic mutation set PMID:24360837; null, classical genetics PMID:33797855
- SRP1: conditional, classical genetics, permissive temperature (25°C) PMID:18984568
- SRS2: null, systematic mutation set, weak sensitivity PMID:14661025; null, systematic mutation set PMID:15239834; null, homozygous diploid, systematic mutation set, strong growth defect PMID:16729036; 4 more
- SSA1: reduction of function, classical genetics PMID:41390490
- SSD1: null, systematic mutation set PMID:21179023
- SSE1: null, classical genetics PMID:22908312
- SSH1: null, systematic mutation set PMID:21179023
- SSK1 (mitogen-activated protein kinase kinase kinase SSK1): null, systematic mutation set PMID:21179023; overexpression, systematic mutation set, exacerbates toxicity PMID:27693355
- SSK2: null, systematic mutation set PMID:21179023
- SSK22: overexpression, systematic mutation set, exacerbates toxicity PMID:27693355
- SSN3: null, systematic mutation set PMID:15239834
- SSO2: null, systematic mutation set PMID:21179023
- SSQ1: null, systematic mutation set PMID:15239834
- STE20: overexpression, systematic mutation set, exacerbates toxicity PMID:27693355
- STE4: overexpression, systematic mutation set, exacerbates toxicity PMID:27693355
- STH1: reduction of function, systematic mutation set PMID:23390603
- STN1: overexpression, systematic mutation set, exacerbates toxicity PMID:27693355
- STO1: null, systematic mutation set PMID:15239834
- STV1: null, systematic mutation set PMID:21179023
- SUM1 (Sum1p): overexpression, systematic mutation set, exacerbates toxicity PMID:27693355
- SUP45: reduction of function, classical genetics PMID:20444877
- SUR1: null, systematic mutation set PMID:21179023
- SUR7: overexpression, classical genetics PMID:18617996
- SUS1: null, classical genetics PMID:16510898
- SWA2: null, homozygous diploid, systematic mutation set, moderate growth defect PMID:16729036
- SWC3: null, systematic mutation set PMID:21179023
- SWC5: null, classical genetics PMID:18069899
- SWD1: null, systematic mutation set PMID:21179023
- SWH1: overexpression, systematic mutation set, exacerbates toxicity PMID:27693355
- SWI3: null, homozygous diploid, systematic mutation set, moderate growth defect PMID:16729036; null, classical genetics, <10% growth relative to untreated cells PMID:18056469; null, classical genetics PMID:20190278; 2 more
- SWI4: null, classical genetics PMID:9012827; null, systematic mutation set PMID:15239834; null, homozygous diploid, systematic mutation set, strong growth defect PMID:16729036; 2 more
- SWI6: null, classical genetics PMID:9012827; null, systematic mutation set PMID:15239834
- SWR1: null, classical genetics PMID:18726008
- TAF12: null, heterozygous diploid, systematic mutation set PMID:14718172
- TAF14: null, systematic mutation set PMID:15239834; null, homozygous diploid, systematic mutation set, strong growth defect PMID:16729036; null, classical genetics PMID:20190278
- TAO3: reduction of function, systematic mutation set PMID:23390603
- TAT1: null, homozygous diploid, competitive growth PMID:16738548
- TBF1: overexpression, systematic mutation set, exacerbates toxicity PMID:27693355
- TCO89: null, systematic mutation set PMID:21179023
- TCP1: overexpression, systematic mutation set, exacerbates toxicity PMID:27693355
- TDA5: null, homozygous diploid, competitive growth PMID:16738548
- TDA9: overexpression, systematic mutation set, exacerbates toxicity PMID:27693355
- TDP1: overexpression, classical genetics PMID:27551064; overexpression, systematic mutation set PMID:27551064
- TEF4: null, systematic mutation set PMID:21179023
- TEL1: overexpression, classical genetics, dose-dependent decrease in viability PMID:11707419; null, systematic mutation set PMID:21179023; null, classical genetics PMID:29606760
- TEM1: reduction of function, systematic mutation set PMID:23390603
- THO2: null, systematic mutation set, weak sensitivity PMID:14661025; null, homozygous diploid, systematic mutation set, strong growth defect PMID:16729036
- THP2: null, systematic mutation set PMID:21179023
- THR1: null, systematic mutation set PMID:15239834; null, homozygous diploid, competitive growth PMID:16738548; null, classical genetics PMID:17606896
- THR4: null, systematic mutation set PMID:15239834
- TIF3: null, systematic mutation set, moderate sensitivity PMID:14661025
- TIF4632: overexpression, systematic mutation set, exacerbates toxicity PMID:27693355
- TIS11: overexpression, systematic mutation set, exacerbates toxicity PMID:27693355
- TLG2: null, systematic mutation set PMID:21179023
- TOF1: null, classical genetics PMID:16219777; null, systematic mutation set PMID:21179023
- TOM5: null, systematic mutation set PMID:15239834
- TOP1: null, systematic mutation set PMID:21179023; overexpression, systematic mutation set PMID:27551064; overexpression, systematic mutation set, exacerbates toxicity PMID:27693355
- TOP3: null, systematic mutation set, moderate sensitivity PMID:14661025; null, systematic mutation set PMID:15239834; null, classical genetics PMID:17158920; 1 more
- TPD3: null, systematic mutation set PMID:15239834
- TPK1 (cAMP-dependent protein kinase catalytic subunit TPK1): null, classical genetics, moderate sensitivity to hydroxyurea treatment PMID:33008596
- TPK3: overexpression, systematic mutation set, exacerbates toxicity PMID:27693355
- TPN1: null, large-scale survey PMID:10407277
- TPS1: null, systematic mutation set PMID:21179023
- TRF5 (non-canonical poly(A) polymerase TRF5): null, classical genetics PMID:12665575
- TRM11: overexpression, systematic mutation set, exacerbates toxicity PMID:27693355
- TRM5: reduction of function, systematic mutation set PMID:23390603
- TRM9 (tRNA (carboxymethyluridine(34)-5-O)-methyltransferase): null, classical genetics PMID:18082610
- TRP2: null, homozygous diploid, competitive growth PMID:16738548
- TRS120 (TRAPPII-specific subunit TRS120): reduction of function, systematic mutation set PMID:23390603
- TRS85: null, systematic mutation set PMID:15239834; null, systematic mutation set PMID:21179023
- TSA1: null, systematic mutation set PMID:15239834; null, classical genetics PMID:19851444; reduction of function, classical genetics PMID:19851444
- TSC10: reduction of function, systematic mutation set PMID:23390603
- TSC13: reduction of function, systematic mutation set PMID:23390603
- TSC3: null, classical genetics PMID:16510898; conditional, systematic mutation set PMID:23390603
- TSR2: null, systematic mutation set PMID:21179023
- TTI2: repressible, classical genetics PMID:27172216
- TUB2: overexpression, systematic mutation set, exacerbates toxicity PMID:27693355
- TVS1: null, systematic mutation set PMID:21179023
- UBA2: reduction of function, systematic mutation set PMID:23390603
- UBC13: null, systematic mutation set PMID:21179023
- UBC4: null, systematic mutation set PMID:21179023
- UBI4: null, systematic mutation set PMID:21179023
- UBP10 (ubiquitin-specific protease UBP10): overexpression, systematic mutation set PMID:27551064
- UBP12: overexpression, classical genetics PMID:27585847
- UBP13: null, systematic mutation set PMID:21179023
- UBP15: null, systematic mutation set PMID:15239834; null, classical genetics PMID:25877870
- UBP2: null, systematic mutation set PMID:15239834
- UBP3: null, systematic mutation set, weak sensitivity PMID:14661025; null, classical genetics PMID:16997324; reduction of function, classical genetics PMID:16997324; 1 more
- UBP6: null, systematic mutation set PMID:21179023
- UBR1: null, systematic mutation set PMID:21179023
- UCC1: overexpression, systematic mutation set, exacerbates toxicity PMID:27693355
- ULP2: null, classical genetics PMID:10713161; overexpression, systematic mutation set, exacerbates toxicity PMID:27693355
- ULS1: null, systematic mutation set PMID:21179023
- UME6: null, systematic mutation set, weak sensitivity PMID:14661025; null, systematic mutation set PMID:15239834; null, classical genetics PMID:20190278
- UMP1: null, classical genetics, Only a slightly increased sensitivity PMID:10975253
- URE2: null, homozygous diploid, systematic mutation set, moderate growth defect PMID:16729036; null, homozygous diploid, competitive growth PMID:16738548
- URN1: overexpression, classical genetics PMID:18617996
- UTP13: overexpression, classical genetics, independent colony formation or colony size reduced relative to wildtype PMID:10454593
- VAC7: overexpression, systematic mutation set, exacerbates toxicity PMID:27693355
- VAM3: null, systematic mutation set PMID:21179023
- VAS1 (valine--tRNA ligase): reduction of function, systematic mutation set PMID:23390603
- VHS2: overexpression, systematic mutation set, exacerbates toxicity PMID:27693355
- VID22: null, systematic mutation set PMID:15239834; null, classical genetics PMID:34871443
- VIK1 (Vik1p): overexpression, systematic mutation set PMID:27551064
- VIP1: null, systematic mutation set PMID:21179023
- VMA1: null, systematic mutation set PMID:15239834
- VMA10: null, homozygous diploid, systematic mutation set, moderate growth defect PMID:16729036
- VMA11: null, homozygous diploid, systematic mutation set, moderate growth defect PMID:16729036; null, classical genetics, <10% growth relative to untreated cells PMID:18056469
- VMA2 (H(+)-transporting V1 sector ATPase subunit B): null, systematic mutation set, moderate sensitivity PMID:14661025
- VMA22: null, systematic mutation set, weak sensitivity PMID:14661025
- VMA6: null, systematic mutation set, moderate sensitivity PMID:14661025; null, classical genetics PMID:17093137
- VMA7: null, systematic mutation set, moderate sensitivity PMID:14661025
- VMA8: null, systematic mutation set, moderate sensitivity PMID:14661025; null, classical genetics PMID:17093137
- VPH2: null, systematic mutation set, weak sensitivity PMID:14661025; null, homozygous diploid, systematic mutation set, moderate growth defect PMID:16729036; null, classical genetics, <10% growth relative to untreated cells PMID:18056469
- VPS15: null, systematic mutation set PMID:15239834
- VPS16: null, systematic mutation set PMID:15239834; null, homozygous diploid, systematic mutation set, moderate growth defect PMID:16729036
- VPS21: null, homozygous diploid, competitive growth PMID:16738548; null, systematic mutation set PMID:21179023
- VPS24: null, homozygous diploid, systematic mutation set, moderate growth defect PMID:16729036; null, homozygous diploid, competitive growth PMID:16738548
- VPS27: null, systematic mutation set PMID:21179023
- VPS3: null, systematic mutation set PMID:15239834
- VPS33: null, systematic mutation set PMID:15239834
- VPS34: null, systematic mutation set PMID:15239834
- VPS36: null, homozygous diploid, systematic mutation set, moderate growth defect PMID:16729036
- VPS45: null, systematic mutation set PMID:15239834
- VPS53: null, systematic mutation set PMID:21179023
- VPS65: null, systematic mutation set, moderate sensitivity PMID:14661025; null, systematic mutation set PMID:15239834
- VPS69: null, systematic mutation set PMID:15239834
- VPS71: null, classical genetics PMID:18726008
- VPS74: reduction of function, systematic mutation set PMID:34663920
- VPS75: null, classical genetics PMID:18036332; null, classical genetics PMID:19172749
- VPS8: null, systematic mutation set, weak sensitivity PMID:14661025; null, systematic mutation set PMID:21179023
- VPS9: null, systematic mutation set PMID:15239834; null, systematic mutation set PMID:21179023
- VRP1: null, systematic mutation set, moderate sensitivity PMID:14661025; null, systematic mutation set PMID:15239834; null, homozygous diploid, systematic mutation set, moderate growth defect PMID:16729036; 1 more
- VTC4: overexpression, classical genetics PMID:18617996
- VTI1 (v-SNARE protein VTI1): reduction of function, systematic mutation set PMID:23390603
- VTS1: overexpression, systematic mutation set, exacerbates toxicity PMID:27693355
- WHI2: null, systematic mutation set PMID:21179023
- WHI4: null, systematic mutation set PMID:21179023; overexpression, systematic mutation set, exacerbates toxicity PMID:27693355
- WSC2 (Wsc2p): overexpression, classical genetics PMID:18617996
- WSS1: null, systematic mutation set PMID:15239834; null, classical genetics, weak sensitivity; hypersensitive when combined with a ddi1 null PMID:31902667; null, classical genetics, synthetic lethality in wws1Δ ddi1Δ double mutant when treated with 200 mM hydroxyurea, wws1Δ rad51Δ  PMID:32130911
- WWM1: overexpression, systematic mutation set, exacerbates toxicity PMID:27693355
- XRS2: null, systematic mutation set, strong sensitivity PMID:14661025; null, systematic mutation set PMID:15239834; null, homozygous diploid, systematic mutation set, strong growth defect PMID:16729036; 2 more
- YAF9: null, classical genetics PMID:18726008
- YAP1: null, systematic mutation set PMID:21179023
- YBL012C: null, systematic mutation set PMID:15239834
- YBL094C: null, systematic mutation set PMID:15239834
- YBR099C: null, systematic mutation set, moderate sensitivity PMID:14661025; null, systematic mutation set PMID:15239834; null, homozygous diploid, systematic mutation set, moderate growth defect PMID:16729036
- YBR174C: null, systematic mutation set PMID:15239834
- YBR196C-A (uncharacterized protein): null, classical genetics PMID:16510898; null, classical genetics PMID:37164009
- YCG1: unspecified, classical genetics PMID:27463097
- YCK1: overexpression, systematic mutation set, exacerbates toxicity PMID:27693355
- YCL007C: null, systematic mutation set, moderate sensitivity PMID:14661025; null, systematic mutation set PMID:15239834
- YDJ1: null, systematic mutation set PMID:15239834; null, classical genetics PMID:22851130; null, classical genetics PMID:30452489; 2 more
- YDL041W: null, homozygous diploid, systematic mutation set, strong growth defect PMID:16729036; null, homozygous diploid, competitive growth PMID:16738548
- YDL118W: null, systematic mutation set PMID:15239834
- YDL204W-A: null, classical genetics PMID:37164009
- YDR008C: null, homozygous diploid, competitive growth PMID:16738548
- YDR433W: null, systematic mutation set, weak sensitivity PMID:14661025
- YDR455C: null, homozygous diploid, competitive growth PMID:16738548
- YEF3: reduction of function, systematic mutation set PMID:23390603
- YEN1: overexpression, classical genetics, increase in sensitivity to DNA damaging agents including HU PMID:28704715
- YFH1: null, homozygous diploid PMID:12019217; reduction of function, systematic mutation set PMID:23390603
- YGL024W: null, classical genetics PMID:17158920
- YGL072C: null, systematic mutation set, moderate sensitivity PMID:14661025
- YGL217C: null, systematic mutation set PMID:15239834
- YGL218W: null, systematic mutation set PMID:15239834
- YGR016C-A: null, classical genetics PMID:37164009
- YGR064W: null, systematic mutation set PMID:15239834
- YHC1 (Yhc1p): conditional, systematic mutation set PMID:23390603
- YHR131C: overexpression, classical genetics PMID:18617996
- YIF1: overexpression, systematic mutation set, exacerbates toxicity PMID:27693355
- YJL027C: null, systematic mutation set, strong sensitivity PMID:14661025; null, systematic mutation set PMID:15239834; null, homozygous diploid, systematic mutation set, strong growth defect PMID:16729036; 2 more
- YJR018W: null, systematic mutation set PMID:15239834
- YKE2: null, systematic mutation set PMID:15239834
- YKL118W: null, systematic mutation set, weak sensitivity PMID:14661025
- YLR235C: null, systematic mutation set, moderate sensitivity PMID:14661025; null, systematic mutation set PMID:15239834; null, classical genetics PMID:17158920
- YLR339C: reduction of function, systematic mutation set PMID:23390603
- YLR358C: null, systematic mutation set PMID:15239834; null, homozygous diploid, competitive growth PMID:16738548
- YMD8: null, systematic mutation set PMID:21179023
- YML094C-A: null, systematic mutation set PMID:15239834
- YNG1: null, classical genetics PMID:30804473; reduction of function, classical genetics, mild sensitivity to HU relative to wt PMID:38914563
- YNG2: null, classical genetics PMID:30804473
- YNL040C-A: null, classical genetics PMID:37164009
- YNL171C: null, systematic mutation set PMID:15239834; null, classical genetics PMID:17158920
- YNL319W: null, systematic mutation set PMID:15239834
- YOL134C: reduction of function, systematic mutation set PMID:23390603
- YOR131C: overexpression, classical genetics PMID:18617996
- YOR331C: null, systematic mutation set PMID:15239834
- YOX1: overexpression, systematic mutation set, exacerbates toxicity PMID:27693355
- YPK1: null, homozygous diploid, competitive growth PMID:16738548; null, classical genetics PMID:17158920
- YPL247C: overexpression, classical genetics PMID:18617996
- YPR099C: null, classical genetics PMID:17158920
- YPR123C: null, homozygous diploid, systematic mutation set, strong growth defect PMID:16729036
- YRA1: reduction of function, classical genetics PMID:15584090
- YRB1: overexpression, classical genetics, substantially impaired growth relative to wildtype PMID:10454593; reduction of function, systematic mutation set PMID:23390603
- YRB2: reduction of function, systematic mutation set PMID:23390603
- YTA7: null, systematic mutation set PMID:21179023
- YTH1: null, heterozygous diploid, systematic mutation set PMID:14718172
- ZAP1: null, systematic mutation set PMID:15239834; null, homozygous diploid, systematic mutation set, moderate growth defect PMID:16729036
- ZPR1 (zinc finger-containing protein ZPR1): reduction of function, systematic mutation set PMID:23390603
- ZUO1: null, systematic mutation set, weak sensitivity PMID:14661025; null, classical genetics PMID:30452489; null, classical genetics PMID:32764578
